drb1
Homo sapiens, Harmonizome dataset GeneRIF Biological Term Annotations

Set type: biological term
Association: gene-biological term associations from literature-supported statements describing functions of genes
Measurement: association by literature curation

Genes (13):
- HLA-B (major histocompatibility complex, class I, B)
- HLA-A (major histocompatibility complex, class I, A)
- HLA-DQA1 (major histocompatibility complex, class II, DQ alpha 1)
- HLA-DRB3 (major histocompatibility complex, class II, DR beta 3)
- CTLA4 (cytotoxic T-lymphocyte associated protein 4)
- HLA-DQB1 (major histocompatibility complex, class II, DQ beta 1)
- INS (insulin)
- GPT (glutamic--pyruvic transaminase)
- HLA-C (major histocompatibility complex, class I, C)
- HLA-DPB1 (major histocompatibility complex, class II, DP beta 1)
- LY6G6D (lymphocyte antigen 6 family member G6D)
- HLA-DRB1 (major histocompatibility complex, class II, DR beta 1)
- TNF (tumor necrosis factor)
